Gene set: merely
Species: Homo sapiens
Database: Harmonizome dataset GeneRIF Biological Term Annotations
Set type: biological term
Association: gene-biological term associations from literature-supported statements describing functions of genes
Measurement: association by literature curation

Genes (33):
- ADIPOQ (adiponectin, C1Q and collagen domain containing)
- APP (amyloid beta precursor protein)
- ASPM (assembly factor for spindle microtubules)
- BMPR1A (bone morphogenetic protein receptor type 1A)
- CA9 (carbonic anhydrase 9)
- CD38 (CD38 molecule)
- CD46 (CD46 molecule)
- DMD (dystrophin)
- DYSF (dysferlin)
- GATA3 (GATA binding protein 3)
- GH1 (growth hormone 1)
- GRIA1 (glutamate ionotropic receptor AMPA type subunit 1)
- HIF1A (hypoxia inducible factor 1 subunit alpha)
- HLA-B (major histocompatibility complex, class I, B)
- IL11 (interleukin 11)
- INS (insulin)
- JAK1 (Janus kinase 1)
- MAPT (microtubule associated protein tau)
- MCM2 (minichromosome maintenance complex component 2)
- MKI67 (marker of proliferation Ki-67)
- MYOF (myoferlin)
- NCOR1 (nuclear receptor corepressor 1)
- NECTIN4 (nectin cell adhesion molecule 4)
- OTOF (otoferlin)
- PTEN (phosphatase and tensin homolog)
- RELA (RELA proto-oncogene, NF-kB subunit)
- SCARB1 (scavenger receptor class B member 1)
- TBX21 (T-box transcription factor 21)
- TLR5 (toll like receptor 5)
- TP53 (tumor protein p53)
- TRIM22 (tripartite motif containing 22)
- UGT1A (UDP glucuronosyltransferase family 1 member A complex locus)
- VHL (von Hippel-Lindau tumor suppressor)
